Relations of Homo sapiens GFRA4 in curated interaction databases, through Pathway Commons

GFRA4 interacts with PSPN (BioGRID/HPRD) [PMID 9740802, 11116144]; RET (HPRD) [PMID 9740802].